Organism: Canis lupus familiaris
Source: Gene Ontology annotations
Aspect: molecular function
Evidence codes: IEA electronic annotation

Genes annotated directly (2):
- GRM7 (glutamate metabotropic receptor 7): enables, IEA
- THNSL2 (threonine synthase like 2): enables, IEA

GO term: serine binding
Binding to 2-amino-3-hydroxypropanoic acid.
Identifier: GO:0070905
Synonyms: Ser binding
Parent terms: is a amino acid binding; is a carboxylic acid binding; is a cation binding
